Organism: Homo sapiens
Source: Harmonizome dataset PFOCR Pathway Figure Associations 2024
Set type: pathway
Association: protein-pathway associations extracted from figures in published literature
Measurement: association by literature curation

Genes (15):
- ACACA (acetyl-CoA carboxylase alpha)
- ACLY (ATP citrate lyase)
- FABP4 (fatty acid binding protein 4)
- FADS2 (fatty acid desaturase 2)
- FASN (fatty acid synthase)
- G6PD (glucose-6-phosphate dehydrogenase)
- GPAM (glycerol-3-phosphate acyltransferase, mitochondrial)
- LPIN2 (lipin 2)
- PPARD (peroxisome proliferator activated receptor delta)
- PPARG (peroxisome proliferator activated receptor gamma)
- PRKAA1 (protein kinase AMP-activated catalytic subunit alpha 1)
- SCAP (SREBF chaperone)
- SCD (stearoyl-CoA desaturase)
- SLC27A1 (solute carrier family 27 member 1)
- THRSP (thyroid hormone responsive)

Gene set: PMC2676302__F5
Major trends in mRNA expression at 56 days on experimental diets and summary network analysis among genes (Pathway Figure Optical Character Recognition, )
Study: PMC2676302
Link: https://pfocr.wikipathways.org/figures/PMC2676302__F5.html
